Organism: Rattus norvegicus
Source: miEAA, GO Annotations indirect mature

microRNAs (1):
rno-miR-290

microRNA set: positive regulation of telomere capping (GO:1904355)
